# neonatal jaundice

Organism: Rattus norvegicus
Source: Rat Genome Database disease ontology annotations
Evidence codes: ISO sequence orthology

A pigmentation disease characterized by a high level of bilirubin in the blood, causing a yellowing of the skin and other tissues of a newborn infant.

Genes annotated directly (2):
- Nr1i2 (nuclear receptor subfamily 1, group I, member 2): ISO from CTD PMID:22371261
- G6pd (glucose-6-phosphate dehydrogenase): ISO PMID:24460025

Further genes annotated to more specific terms (5):
- Slco1a1 (solute carrier organic anion transporter family, member 1a1)
- Rdx (radixin)
- Abcc3 (ATP binding cassette subfamily C member 3)
- Abcc2 (ATP binding cassette subfamily C member 2)
- Slco1a4 (solute carrier organic anion transporter family, member 1a4)

Identifier: DOID:2383
Synonyms: icterus gravis neonatorum; neonatal icterus; physiological neonatal jaundice; severe jaundice in neonate; severe jaundice in newborn
Parent terms: is a pigmentation disease; is a Neonatal Hyperbilirubinemia
Child terms with annotated genes: Dubin-Johnson syndrome (5)
